Organism: Dictyostelium discoideum
Source: Gene Ontology annotations
Aspect: molecular function
Evidence codes: IBA biological aspect of ancestor

Genes annotated directly (1):
- DDB_G0284343 (hypothetical protein): enables, IBA

GO term: rRNA (cytosine-N4-)-methyltransferase activity
Catalysis of the reaction: a cytidine in rRNA + S-adenosyl-L-methionine = an N(4)-methylcytidine in rRNA + H+ + S-adenosyl-L-homocysteine.
Identifier: GO:0071424
Parent terms: is a N-methyltransferase activity; is a rRNA (cytosine) methyltransferase activity
